Gene set: Stomach cancer
Species: Homo sapiens
Database: Enrichr library Jensen DISEASES
Set type: genes associated with a disease
Resource: http://diseases.jensenlab.org/

Genes (14):
- APC (APC regulator of Wnt signaling pathway)
- ZBTB20 (zinc finger and BTB domain containing 20)
- KRAS (KRas proto-oncogene, GTPase)
- HRAS (HRas proto-oncogene, GTPase)
- CTNNB1 (catenin beta 1)
- PDGFRA (platelet derived growth factor receptor alpha)
- PTEN (phosphatase and tensin homolog)
- CDH1 (cadherin 1)
- FBXW7 (F-box and WD repeat domain containing 7)
- ERBB2 (erb-b2 receptor tyrosine kinase 2)
- GNAS (GNAS complex locus)
- BRAF (B-Raf proto-oncogene, serine/threonine kinase)
- ARID1A (AT-rich interaction domain 1A)
- TP53 (tumor protein p53)
